# Sebocystomatosis

Organism: Homo sapiens
Source: Rat Genome Database disease ontology annotations
Evidence codes: IAGP association of genotype and phenotype

Genes annotated directly (1):
- KRT17 (keratin 17): IAGP from ClinVar PMID:22336949

Identifier: DOID:9008109
Parent terms: is a steatocystoma multiplex
